Organism: Homo sapiens
Source: Harmonizome dataset GWAS Catalog SNP-Phenotype Associations
Set type: phenotype
Association: gene-phenotype associations by manual GWAS curation
Measurement: genetic association by data aggregation from genome-wide association and other genetic association studies

Genes (8):
- ADCY5 (adenylate cyclase 5)
- HMGA2 (high mobility group AT-hook 2)
- CDKAL1 (CDKAL1 threonylcarbamoyladenosine tRNA methylthiotransferase)
- LCORL (ligand dependent nuclear receptor corepressor like)
- ADRB1 (adrenoceptor beta 1)
- LOC102724605
- CENPM (centromere protein M)
- SLC2A4 (solute carrier family 2 member 4)

Gene list: Birth weight
The mass or quantity of heaviness of an individual at BIRTH. It is expressed by units of pounds or kilograms. (Experimental Factor Ontology, EFO_0004344)
Link: https://www.ebi.ac.uk/gwas/search?query=Birth weight
